Transcription factor: Ep300 (EP300 lysine acetyltransferase)
Species: Rattus norvegicus
Database: TransmiR v3, ChIP-seq

Level 1: binding at a predicted promoter (29):
rno-mir-6319-1 rno-mir-6324 rno-mir-106b rno-mir-3569 rno-mir-191b rno-mir-25 rno-mir-3542-1 rno-mir-6316 rno-mir-148a rno-mir-632 rno-mir-22 rno-mir-3084a-1 rno-mir-1949 rno-mir-3084a-4 rno-mir-203b rno-mir-26b rno-mir-93 rno-mir-6326 rno-mir-1956 rno-mir-3566 rno-mir-582 rno-mir-3574 rno-mir-203a rno-mir-103-1 rno-mir-3084a-2
rno-mir-149 rno-mir-760 rno-mir-6319-2 rno-mir-702

Level 2: binding at a promoter supported by high-throughput data (42):
- rno-let-7a-1
- rno-let-7d
- rno-let-7e
- rno-let-7f-1
- rno-mir-103-2
- rno-mir-107
- rno-mir-1249
- rno-mir-125a
- rno-mir-1306
- rno-mir-147
- rno-mir-1839
- rno-mir-185
- rno-mir-186
- rno-mir-190a-1
- rno-mir-191a
- rno-mir-207
- rno-mir-210
- rno-mir-26a
- rno-mir-3064
- rno-mir-3068
- rno-mir-3084a
- rno-mir-30a
- rno-mir-30c-2
- rno-mir-30d
- rno-mir-31a
- rno-mir-32
- rno-mir-336
- rno-mir-339
- rno-mir-3541
- rno-mir-3542-2
- rno-mir-3568
- rno-mir-3573
- rno-mir-423
- rno-mir-425
- rno-mir-628
- rno-mir-6321
- rno-mir-6332
- rno-mir-664-2
- rno-mir-761
- rno-mir-7a-1
- rno-mir-872
- rno-mir-99b
